Gene list: retinal outer plexiform layer
Species: Danio rerio
Database: FishEnrichr library Anatomy GeneRIF Predicted zscore
Set type: genes predicted for the term from their co-expression with genes already linked to it

Genes (48):
- ndrg1b (N-myc downstream regulated 1b)
- dmbx1a (diencephalon/mesencephalon homeobox 1a)
- opn1sw2 (opsin 1 (cone pigments), short-wave-sensitive 2)
- dla (deltaA)
- prom1b (prominin 1 b)
- ndrg4 (NDRG family member 4)
- isl2a (ISL LIM homeobox 2a)
- isl1a (ISL LIM homeobox 1a)
- robo2 (roundabout, axon guidance receptor, homolog 2 (Drosophila))
- prdm12b (PR domain containing 12b)
- cdh2 (cadherin 2, type 1, N-cadherin (neuronal))
- stmn2b (stathmin 2b)
- ascl1b (achaete-scute family bHLH transcription factor 1b)
- col4a6 (collagen, type IV, alpha 6)
- tet3 (tet methylcytosine dioxygenase 3)
- chn1 (chimerin 1)
- fabp7a (fatty acid binding protein 7, brain, a)
- ascl1a (achaete-scute family bHLH transcription factor 1a)
- gap43 (growth associated protein 43)
- pitx2 (paired-like homeodomain 2)
- irx4a (iroquois homeobox 4a)
- elovl4b (ELOVL fatty acid elongase 4b)
- otpb (orthopedia homeobox b)
- tfap2a (transcription factor AP-2 alpha)
- pou3f2b (POU class 3 homeobox 2b)
- rho (rhodopsin)
- gsx1 (GS homeobox 1)
- gnat2 (G protein subunit alpha transducin 2)
- nr2e1 (nuclear receptor subfamily 2, group E, member 1)
- gbx2 (gastrulation brain homeobox 2)
- six3b (SIX homeobox 3b)
- nxph1 (neurexophilin 1)
- mab21l1 (mab-21-like 1)
- crb1 (crumbs cell polarity complex component 1)
- otx2b (orthodenticle homeobox 2b)
- vsx2 (visual system homeobox 2)
- crhb (corticotropin releasing hormone b)
- slc6a5 (solute carrier family 6 member 5)
- pax6a (paired box 6a)
- vsx1 (visual system homeobox 1 homolog, chx10-like)
- pax6b (paired box 6b)
- six6b (SIX homeobox 6b)
- epha4a (eph receptor A4a)
- kera (keratocan)
- dpysl3 (dihydropyrimidinase like 3)
- gsk3ba (glycogen synthase kinase 3 beta, genome duplicate a)
- inaa (internexin neuronal intermediate filament protein, alpha a)
- nr2f1a (nuclear receptor subfamily 2, group F, member 1a)
